GTP metabolic process
Aspergillus nidulans FGSC A4, Gene Ontology annotations

The chemical reactions and pathways involving GTP, guanosine triphosphate.

Identifier: GO:0046039
Synonyms: GTP metabolism
Parent terms: is a nucleoside triphosphate metabolic process; is a purine ribonucleotide metabolic process; is a purine ribonucleoside triphosphate metabolic process
Child terms with annotated genes: GTP biosynthetic process (1)
Aspect: biological process
Evidence codes: IEA electronic annotation

Genes annotated directly (1):
- ANIA_00259 (adenylate kinase ADK2): involved in, IEA

Further genes annotated to more specific terms (1):
swoH
